primary progressive multiple sclerosis
Xenopus tropicalis, Alliance of Genome Resources disease annotations

A multiple sclerosis that is characterized by steady worsening of neurologic functioning, without any distinct relapses or periods of remission. The rate of progression may vary over time, with occasional plateaus or temporary improvements, but the progression is continuous.

Identifier: DOID:0050784
Synonyms: PPMS; primary-progressive MS; progressive remittent multiple sclerosis
Parent terms: is a multiple sclerosis
Evidence codes: IEA electronic annotation

Associated genes (10):
- shh (sonic hedgehog): marker via orthology, IEA based on SHH (Hsa)
- LOC100494295 (cholinesterase): marker via orthology, IEA based on BCHE (Hsa)
- il4r (interleukin 4 receptor): implicated via orthology, IEA based on IL4R (Hsa)
- adamts14 (ADAM metallopeptidase with thrombospondin type 1 motif 14): implicated via orthology, IEA based on ADAMTS14 (Hsa)
- gc (group-specific component (vitamin D binding protein)): marker via orthology, IEA based on GC (Hsa)
- mhc2-dab (major histocompatibility complex, class II, DA beta): implicated via orthology, IEA based on HLA-DQB1 (Hsa), HLA-DRB1 (Hsa)
- LOC105948365 (uncharacterized LOC105948365): implicated via orthology, IEA based on IL4R (Hsa)
- grn (granulin): marker via orthology, IEA based on GRN (Hsa) | implicated via orthology, IEA based on GRN (Hsa)
- mmp9.2 (matrix metallopeptidase 9 gene 2): marker via orthology, IEA based on MMP9 (Hsa)
- bche (butyrylcholinesterase): marker via orthology, IEA based on BCHE (Hsa)
